# Tmf1

Organism: Mus musculus
Source: miEAA, miRTarBase mature

microRNAs (2):
mmu-miR-26a-5p, mmu-miR-490-5p
